Organism: Xenopus laevis
Source: Alliance of Genome Resources disease annotations
Evidence codes: IEA electronic annotation

Associated genes (1):
- hps1.S (HPS1, biogenesis of lysosomal organelles complex 3 subunit 1 S homeolog): implicated via orthology, IEA based on HPS1 (Hsa)

Disease: Hermansky-Pudlak syndrome 1
A Hermansky-Pudlak syndrome that has material basis in homozygous or compound heterozygous mutation in the HPS1 gene on chromosome 10q24.
Identifier: DOID:0060539
Synonyms: albinism with hemorrhagic diathesis and pigmented reticuloendothelial cells; delta storage pool disease; HPS1; HPS1-RELATED CONDITION
Parent terms: is a Hermansky-Pudlak syndrome; is a Albinism
